gamma-glutamylcyclotransferase activity
Rattus norvegicus, Gene Ontology annotations

Catalysis of the reaction: (5-L-glutamyl)-L-amino acid = 5-oxoproline + L-amino acid.

Identifier: GO:0003839
Synonyms: (5-L-glutamyl)-L-amino-acid 5-glutamyltransferase (cyclizing); gamma-glutamyl-amino acid cyclotransferase activity; gamma-L-glutamylcyclotransferase activity; L-glutamic cyclase activity
Parent terms: is a amidine-lyase activity
Aspect: molecular function
Evidence codes: IBA biological aspect of ancestor; IEA electronic annotation; ISO sequence orthology

Genes annotated directly (1):
- Ggct (gamma-glutamyl cyclotransferase): enables, IEA; IBA; ISO
